Set: Breast - Mammary Tissue Female 70-79
Species: Homo sapiens
Database: Enrichr library GTEx Tissues V8 2023
Set type: genes expressed above or below average in a tissue or tissue sample
Resource: https://gtexportal.org/home/

Up-regulated or higher (100):
AACS ABCD2 ABCG1 ABLIM3 ACACA ACACB ACLY ACSS2 ADGRL4 AGPAT2 ANGPTL8 ANO2 ARHGEF15 ARHGEF38 AVPR2 BMP6 BTNL9 CA4 CCL14 CCSER1 CD300LG CD320 CD36 CISH CMTM7
CX3CL1 CYP4Z1 CYYR1 DEFB132 DGAT2 DLAT DLL4 EDN2 ELOVL5 FAM124B FAM167B FAM89A FASN GABRP GPAM GPIHBP1 GPR146 GRK3 GSC HOXD8 HOXD9 ICAM2 INHBB IVNS1ABP JUN
KIAA1217 KLB KRT17 LDB2 LGALS12 LPCAT3 LPL LRRC70 MAFF MEOX1 MMRN2 MOGAT1 MYCT1 NOSTRIN NOTCH4 NR1H3 NSDHL OR9Q1 OXTR PALMD PC PLEKHG1 PLIN2 PNPLA3 PPARG
PTCHD3 RAPGEF3 RNF125 SCD SCGB2A2 SGK2 SLC25A1 SLC28A3 SLC5A4 SLC5A6 SPAAR SPRY1 SSC4D ST6GALNAC3 STAC2 THRSP TIMP4 TMEM135 TNFRSF4 TNMD USHBP1 VGLL1 VKORC1L1 VTCN1 ZNF366
